Organism: Homo sapiens
Source: Harmonizome dataset HMDB Metabolites of Enzymes
Set type: metabolite
Association: protein-metabolite associations by manual literature curation
Measurement: association by literature curation

Genes (80):
- ACAP1 (ArfGAP with coiled-coil, ankyrin repeat and PH domains 1)
- ASAP1 (ArfGAP with SH3 domain, ankyrin repeat and PH domain 1)
- ATP10A (ATPase phospholipid transporting 10A (putative))
- ATP10B (ATPase phospholipid transporting 10B (putative))
- ATP10D (ATPase phospholipid transporting 10D (putative))
- ATP11A (ATPase phospholipid transporting 11A)
- ATP11B (ATPase phospholipid transporting 11B (putative))
- ATP11C (ATPase phospholipid transporting 11C (ATP11C blood group))
- ATP8A1 (ATPase phospholipid transporting 8A1)
- ATP8A2 (ATPase phospholipid transporting 8A2)
- ATP8B1 (ATPase phospholipid transporting 8B1)
- ATP8B2 (ATPase phospholipid transporting 8B2)
- ATP8B3 (ATPase phospholipid transporting 8B3)
- ATP8B4 (ATPase phospholipid transporting 8B4 (putative))
- ATP9A (ATPase phospholipid transporting 9A)
- CAVIN2 (caveolae associated protein 2)
- INPP5D (inositol polyphosphate-5-phosphatase D)
- INPPL1 (inositol polyphosphate phosphatase like 1)
- PIGA (phosphatidylinositol glycan anchor biosynthesis class A)
- PIGB (phosphatidylinositol glycan anchor biosynthesis class B)
- PIGC (phosphatidylinositol glycan anchor biosynthesis class C)
- PIGF (phosphatidylinositol glycan anchor biosynthesis class F)
- PIGG (phosphatidylinositol glycan anchor biosynthesis class G (EMM blood group))
- PIGH (phosphatidylinositol glycan anchor biosynthesis class H)
- PIGL (phosphatidylinositol glycan anchor biosynthesis class L)
- PIGM (phosphatidylinositol glycan anchor biosynthesis class M)
- PIGN (phosphatidylinositol glycan anchor biosynthesis class N)
- PIGO (phosphatidylinositol glycan anchor biosynthesis class O)
- PIGQ (phosphatidylinositol glycan anchor biosynthesis class Q)
- PIGS (phosphatidylinositol glycan anchor biosynthesis class S)
- PIGT (phosphatidylinositol glycan anchor biosynthesis class T)
- PIGU (phosphatidylinositol glycan anchor biosynthesis class U)
- PIGV (phosphatidylinositol glycan anchor biosynthesis class V)
- PIGW (phosphatidylinositol glycan anchor biosynthesis class W)
- PIGX (phosphatidylinositol glycan anchor biosynthesis class X)
- PIGY (phosphatidylinositol glycan anchor biosynthesis class Y)
- PIGZ (phosphatidylinositol glycan anchor biosynthesis class Z (Gwada blood group))
- PIK3C3 (phosphatidylinositol 3-kinase catalytic subunit type 3)
- PIK3CA (phosphatidylinositol-4,5-bisphosphate 3-kinase catalytic subunit alpha)
- PIK3CB (phosphatidylinositol-4,5-bisphosphate 3-kinase catalytic subunit beta)
- PIK3CD (phosphatidylinositol-4,5-bisphosphate 3-kinase catalytic subunit delta)
- PIK3CG (phosphatidylinositol-4,5-bisphosphate 3-kinase catalytic subunit gamma)
- PIP4P1 (phosphatidylinositol-4,5-bisphosphate 4-phosphatase 1)
- PIP4P2 (phosphatidylinositol-4,5-bisphosphate 4-phosphatase 2)
- PISD (phosphatidylserine decarboxylase)
- PITPNA (phosphatidylinositol transfer protein alpha)
- PITPNB (phosphatidylinositol transfer protein beta)
- PITPNC1 (phosphatidylinositol transfer protein cytoplasmic 1)
- PITPNM1 (phosphatidylinositol transfer protein membrane associated 1)
- PITPNM2 (phosphatidylinositol transfer protein membrane associated 2)
- PITPNM3 (PITPNM family member 3)
- PLA1A (phospholipase A1 member A)
- PLCB1 (phospholipase C beta 1)
- PLCB2 (phospholipase C beta 2)
- PLCB3 (phospholipase C beta 3)
- PLCB4 (phospholipase C beta 4)
- PLCD1 (phospholipase C delta 1)
- PLCD3 (phospholipase C delta 3)
- PLCD4 (phospholipase C delta 4)
- PLCE1 (phospholipase C epsilon 1)
- PLCG1 (phospholipase C gamma 1)
- PLCG2 (phospholipase C gamma 2)
- PLCH1 (phospholipase C eta 1)
- PLCH2 (phospholipase C eta 2)
- PLCXD1 (phosphatidylinositol specific phospholipase C X domain containing 1)
- PLCXD2 (phosphatidylinositol specific phospholipase C X domain containing 2)
- PLCXD3 (phosphatidylinositol specific phospholipase C X domain containing 3)
- PLCZ1 (phospholipase C zeta 1)
- PLEKHA8 (pleckstrin homology domain containing A8)
- PLSCR1 (phospholipid scramblase 1)
- PLSCR2 (phospholipid scramblase 2)
- PLSCR3 (phospholipid scramblase 3)
- PLSCR4 (phospholipid scramblase 4)
- PLSCR5 (phospholipid scramblase family member 5)
- PLTP (phospholipid transfer protein)
- PREX1 (phosphatidylinositol-3,4,5-trisphosphate dependent Rac exchange factor 1)
- PTDSS1 (phosphatidylserine synthase 1)
- PTDSS2 (phosphatidylserine synthase 2)
- PTEN (phosphatase and tensin homolog)
- TPTE2 (transmembrane phosphoinositide 3-phosphatase and tensin homolog 2)

Gene set: PIP(22:5(7Z,10Z,13Z,16Z,19Z)/16:0)
Link: http://www.hmdb.ca/metabolites/HMDB10030
